MAEL (Homo sapiens): relations recorded in curated interaction databases

MAEL interacts with BRD7 (BioGRID) [PMID 33961781]; CS (BioGRID) [PMID 36866961]; DDX1 (BioGRID) [PMID 24189637]; DDX39A (BioGRID) [PMID 24189637]; DDX3X (BioGRID) [PMID 24189637]; EIF3F (BioGRID) [PMID 24189637]; EIF4A1 (BioGRID) [PMID 24189637]; EIF4B (BioGRID) [PMID 24189637]; ELAVL1 (BioGRID) [PMID 24189637]; FH (BioGRID) [PMID 36866961]; FUBP1 (BioGRID) [PMID 24189637]; HNRNPA1 (BioGRID) [PMID 24189637]; HNRNPA2B1 (BioGRID) [PMID 24189637]; HSPA8 (BioGRID) [PMID 36866961]; ILKAP (BioGRID) [PMID 29371914]; KHSRP (BioGRID) [PMID 24189637]; NUDC (IntAct/BioGRID) [PMID 25036637]; PABPC1 (BioGRID) [PMID 24189637]; SYNCRIP (BioGRID) [PMID 24189637]; YBX1 (BioGRID) [PMID 24189637].